Signature: Bone_Heller08_43genes
Species: Homo sapiens
Database: GeneSigDB
Description: Table 3. Selected cancer-related genes up-regulated by Aza-dC  TSA  or Aza-dC/TSA in MM cell lines
Tissue: Bone
Study organism: Human
Platform: affy_U133A
Source paper: PMID 18172295, Table31

Genes (29):
CCNA1, AGRN, DAPK3, BRCA2, CD9, TNFRSF25, SOCS1, ING1, GJA1, AKAP12, APOE, SSTR2, GADD45G, BTG1, JUP, CDKN1A, CGREF1, RASSF2, TFPI2, TIMP3, BNIP3, BCL7C, MYO9B, CDH1, CDKN1C,
SOCS3, MGST3, SPARC, CPEB1
